Organism: Caenorhabditis elegans
Source: WormBase anatomy annotations

Genes expressed here (5):
- elt-6 (Transcription factor elt-6): WBPaper00004833
- zip-8 (bZIP transcription factor 8): WBPaper00040986
- hcp-3 (Histone H3-like centromeric protein hcp-3): uncertain, WBPaper00005281
- ten-1 (EGF-like domain-containing protein;Teneurin-1;Tox-GHH domain-containing protein): WBPaper00025239
- egl-18 (Putative transcription factor egl-18): WBPaper00004833

Genes expressed here: enriched, WBPaper00061340 (299):
M02B7.7, gcna-1, fbxc-39, T24B8.7, dmd-5, JC8.7, F48E3.9, F37B12.3, ltah-1.2, Y95D11A.3, citk-2, daf-10, cyb-1, C41H7.2, C39D10.5, F42G2.2, dhhc-14, Y82E9BR.17, his-72, bmk-1, C01G10.9, T02E9.5, F40G9.6, sas-5, grd-10,
fbxb-106, fbxc-40, gtap-1, cey-4, Y69A2AR.28, Y27F2A.8, fbxb-107, sdz-5, spe-44, pcmd-1, F10E9.11, citk-1, npp-16, C06E1.1, met-1, mix-1, W04A8.3, erl-1, R166.3, C06B8.7, arrd-4, prcc-1, slcr-46.1, ctf-18, tcl-2,
Y71F9AL.7, ceh-37, F43D2.6, Y46G5A.8, Y67D8C.9, his-24, aph-2, T28C6.10, chmp-7, hlh-4, fbxb-67, phf-10, daf-7, gmn-1, daf-19, F14B6.3, tctn-1, rol-8, cpsf-3, tmem-231, M04F3.5, W10D9.1, C33C12.4, hrpa-1, clec-12,
F22E5.20, trpa-1, C24H12.2, nphp-1, smu-1, fbxb-41, crb-1, Y47G6A.31, hpl-2, math-34, C09G4.4, atz-1, T25E12.6, fbxb-10, fubl-1, fbxb-45, fbxc-22, cfz-2, T26C12.3, spe-29, fbxc-51, ceh-86, AH9.3, T16A1.10, F08C6.5,
hil-3, fbxb-8, T27F6.1, fbxb-66, ZK1248.19, T27F6.10, lem-3, ham-1, C43D7.8, F54A3.2, T25B2.1, M01D1.12, Y37E3.30, mdf-2, bra-1, Y41D4A.3, F33E2.5, EEED8.15, snpc-1.1, cnt-2, Y71F9AL.6, snr-3, W04A8.1, flh-3, sto-1,
skr-20, fbxa-103, T22B7.4, C41D11.9, cutl-20, fbxb-115, swsn-9, lin-28, T04D1.2, C40A11.4, arrd-1, F48E3.6, dvc-1, ltd-1, cyn-13, ncbp-2, atg-9, bath-38, Y53F4B.20, Y94H6A.3, pif-1, D2096.7, F54E7.9, mob-2, sld-5,
cav-1, fbxb-65, cank-26, F34D6.1, eak-4, ulp-2, T02C1.2, B0228.1, ced-8, Y57G11C.51, pafo-1, sas-7, dao-6, cpf-1, Y106G6H.16, ced-11, fbxa-154, F21D9.11, F40G9.15, kbp-4, hmg-1.1, fbxb-37, tag-342, rnr-2, ztf-11,
C18H7.6, ZK1127.3, lin-56, gex-2, knl-2, R04F11.3, T01D3.3, ugt-50, nphp-4, C46C11.4, str-81, hil-2, skr-21, fbxc-20, igcm-4, enee-1, K04F10.3, skr-19, sap-49, fbxb-18, C17E4.20, atg-16.2, C17E4.2, R07E5.17, fbxb-100,
hda-2, T22D1.5, elof-1, fbxb-26, unc-33, duxl-1, gldi-2, C01A2.1, C08F1.6, smg-3, T22D1.17, ceh-90, hpo-12, F56A8.4, ZC204.14, asp-4, ral-1, nop-1, Y47D3A.1, fbxb-15, C24H12.1, F54D5.9, Y75B8A.18, B0285.3, phf-5,
T04A6.2, tass-1, F26A3.5, gpch-1, smu-2, cdk-1, mis-12, ttbk-7, W04A8.6, hst-3.2, C08F1.10, F15A4.2, C03C10.5, Y51H7C.15, F26F4.8, C40A11.6, hlh-3, rsa-2, Y54G2A.44, T28C6.3, fubl-3, Y45G5AM.5, swsn-2.2, lin-11, unc-101,
bbs-9, ces-1, aipr-1, her-1, K04F10.2, unc-86, kbp-2, C17E4.19, pmk-1, K04B12.2, fbxb-19, Y45G5AM.7, Y37A1A.4, homt-1, C06E7.4, M57.2, rsa-1, fbxb-69, T25B9.8, mom-5, F07C6.4, arp-6, sgo-1, zyg-1, C40A11.2,
C17E4.1, pcm-1, ify-1, B0294.1, adah-1, fbxb-70, cdt-1, F42G2.5, K02B12.2, mob-3, dpy-26, ccep-135, hmg-1.2, egl-46, F53A2.3, htz-1, R04A9.7, famh-161, mog-5, T01B10.5, tads-1, rfc-3, C34C12.2, fbxc-29

Structure: ABpraaapaa
embryonic cell
Identifier: WBbt:0006114
Parent terms: is a embryonic cell
